# sitosterolemia 1

Organism: Xenopus laevis
Source: Alliance of Genome Resources disease annotations
Evidence codes: IEA electronic annotation

A sitosterolemia that has material basis in homozygous or compound heterozygous mutation in the ABCG8 gene on chromosome 2p21.

Associated genes (1):
- abcg8.S (ATP binding cassette subfamily G member 8 S homeolog): implicated via orthology, IEA based on ABCG8 (Hsa)

Identifier: DOID:0070634
Synonyms: STSL1
Parent terms: is a sitosterolemia
